gga-miR-7442-5p
Gallus gallus, miRDB v6.0

Method: targets predicted by MirTarget, scored from 50 to 100; a score above 80 is most likely real

Predicted targets, score 80 to 90 (51):
- VDAC3 (voltage dependent anion channel 3)
- GPR143 (G protein-coupled receptor 143)
- WDR33 (WD repeat domain 33)
- KCNC4 (potassium voltage-gated channel, Shaw-related subfamily, member 4)
- GGACT (gamma-glutamylamine cyclotransferase)
- ANKFY1 (ankyrin repeat and FYVE domain containing 1)
- RBFOX1 (RNA binding fox-1 homolog 1)
- CD4 (CD4 molecule)
- TCF3 (transcription factor 3)
- LRRC32 (leucine rich repeat containing 32)
- ANAPC4 (anaphase promoting complex subunit 4)
- ARFGEF3 (ARFGEF family member 3)
- GABRA1 (gamma-aminobutyric acid type A receptor alpha1 subunit)
- ERCC6 (ERCC excision repair 6, chromatin remodeling factor)
- ILKAP (ILK associated serine/threonine phosphatase)
- IFIH1 (interferon induced with helicase C domain 1)
- MYD88 (MYD88 innate immune signal transduction adaptor)
- DLG3 (discs large MAGUK scaffold protein 3)
- RASEF (RAS and EF-hand domain containing)
- OPRD1 (opioid receptor delta 1)
- SLCO5A1 (solute carrier organic anion transporter family member 5A1)
- CERT1 (ceramide transporter 1)
- BORA (bora, aurora kinase A activator)
- REG4B (regenerating family member 4B)
- TSHZ1 (teashirt zinc finger homeobox 1)
- KLHL35 (kelch like family member 35)
- PFKP (phosphofructokinase, platelet)
- XRCC5 (X-ray repair cross complementing 5)
- NAV3 (neuron navigator 3)
- ZCCHC24 (zinc finger CCHC-type containing 24)
- BCL2L13 (BCL2 like 13)
- TRPV6 (transient receptor potential cation channel, subfamily V, member 6)
- SNX2 (sorting nexin 2)
- POMP (proteasome maturation protein)
- BZW1 (basic leucine zipper and W2 domains 1)
- EHF (ETS homologous factor)
- SLC38A9 (solute carrier family 38 member 9)
- ADD1 (adducin 1)
- POMGNT1 (protein O-linked mannose N-acetylglucosaminyltransferase 1 (beta 1,2-))
- PREPL (prolyl endopeptidase-like)
- HOXC12 (homeobox C12)
- HABP2 (hyaluronan binding protein 2)
- UBE4A (ubiquitination factor E4A)
- MICU2 (mitochondrial calcium uptake 2)
- FAM155A (family with sequence similarity 155 member A)
- ENDOUL (endonuclease, poly(U) specific)
- ESRP2 (epithelial splicing regulatory protein 2)
- HHIP (hedgehog interacting protein)
- B3GALT6 (beta-1,3-galactosyltransferase 6)
- FYN (FYN proto-oncogene, Src family tyrosine kinase)
- KHDRBS3 (KH RNA binding domain containing, signal transduction associated 3)

Predicted targets, score 90 to 100 (19):
- CRIPT (CXXC repeat containing interactor of PDZ3 domain)
- ABL1 (ABL proto-oncogene 1, non-receptor tyrosine kinase)
- SMAD5 (SMAD family member 5)
- NOPCHAP1 (NOP protein chaperone 1)
- KPNA4 (karyopherin subunit alpha 4)
- LUC7L3 (LUC7 like 3 pre-mRNA splicing factor)
- TDP2 (tyrosyl-DNA phosphodiesterase 2)
- NOS1 (nitric oxide synthase 1)
- SH2D3C (SH2 domain containing 3C)
- TES (testin LIM domain protein)
- AQP9 (aquaporin 9)
- WDFY3 (WD repeat and FYVE domain containing 3)
- ENPP2 (ectonucleotide pyrophosphatase/phosphodiesterase 2)
- CDYL2 (chromodomain Y-like 2)
- RPH3A (rabphilin 3A)
- TPI1 (triosephosphate isomerase 1)
- STARD4 (StAR related lipid transfer domain containing 4)
- TNMD (tenomodulin)
- UPF2 (UPF2 regulator of nonsense mediated mRNA decay)

Transcript models since retired from RefSeq, score 80 or more (53):
- XM_001231776
- XM_001231824
- XM_001233571
- XM_004938143
- XM_004942276
- XM_004945607
- XM_004945948
- XM_015275538
- XM_015277279
- XM_015277572
- XM_015277634
- XM_015277635
- XM_015277636
- XM_015278415
- XM_015278417
- XM_015278418
- XM_015278419
- XM_015278420
- XM_015278894
- XM_015280436
- XM_015281895
- XM_015283026
- XM_015284495
- XM_015284496
- XM_015284497
- XM_015284498
- XM_015284499
- XM_015284500
- XM_015284501
- XM_015284502
- XM_015284505
- XM_015284603
- XM_015285766
- XM_015285768
- XM_015285771
- XM_015287800
- XM_015290041
- XM_015291057
- XM_015291885
- XM_015293597
- XM_015293968
- XM_015294874
- XM_015295412
- XM_015295414
- XM_015295415
- XM_015295971
- XM_015297600
- XM_015302242
- XM_015302414
- XM_015302418
- XM_015302422
- XM_015302424
- XM_425221
